EBF1 (EBF transcription factor 1)
Homo sapiens, ChEA3 tissue library, brain

Content: genes co-expressed with the factor in samples of this tissue

Co-expressed genes (300):
EBF3, NHLH1, ONECUT2, MLLT11, AFAP1, STMN2, GDAP1L1, PPP1R17, NTRK1, INA, XKR7, TUBB3, GPC2, NEUROD4, TUBB2B, CHRNA1, DCC, NREP, THSD7A, PCBP4, ELAVL2, ELAVL4, CRMP1, NHLH2, NEFM,
MYT1, GPRIN3, CHRNA3, P2RX3, RBFOX2, TAGLN3, IGFBPL1, MAP6, UNCX, GPR142, CHST8, INSM1, FNDC5, TUBA1A, DISP3, RBP1, NSG1, NKAIN1, REEP1, CD24, SHOX2, SMPD3, MAB21L1, GAP43, NOL4L,
DBN1, TRO, DRD2, ELAVL3, USP22, REM2, JPT1, THSD7B, ISL1, RGMB, STMN4, GFRA1, FNBP1L, NGFR, MAB21L2, GMIP, ONECUT1, MAFA, DLL3, TUBB, PCDHB2, LBH, FIMP1, CADM1, PHOX2B,
CH17-248H7.2, IGLV8OR8-1, RPS29P26, TMSB10, KLF7, POU2F2, KLHL35, AC073135.4, SRRM4, IGKV2OR2-8, PLXNA3, IGKV2OR2-2, KRTAP9-2, CTD-2298J14.1, TMEM169, RBM22P12, RP11-126M14.1, PKIA, SH2D3C, RP11-331N16.1, OR4C3, MICAL1, ZFTA, OR7A1P, ZFYVE9P2,
RP11-1137G4.4, POU4F2, DPYSL3, DCX, MAPK8, PLA2G2E, LMBR1L, RP4-633H17.2, OR52E8, RP11-231C14.8, ACLY, RP4-590F24.1, ROBO1, L1CAM, RP1-13D10.5, SPON2, BACH2, PBX1, NOVA2, SCRT2, IRGQ, TLX3, PRELID3BP7, PHF21B, XKR4,
GNG2, RP11-432M8.11, ASXL3, RP11-321E2.10, OR52P1, DPYSL5, POU4F1, CRACD, VASH2, NEFL, LRRC55, NEUROG1, NCAM1, LHX1, MAGED4, SIM1, KIDINS220, H3C6, POU4F3, TFAP2A, SLC17A6, GREB1L, KLLN, RBMS3, RUNX1T1,
TP53I11, KDM5B, PLPPR1, PRPH, EPB41, CELSR3, AKR1D1P1, MACO1, ONECUT3, TMEM163, GLRX, LZTS1, GPR173, SLITRK1, LHX9, DNAJB5, AC107081.1, AL355480.4, DRGX, PAX2, EIF4G2, SSBP3, MAP1B, IGBP1P5, RAD54L2,
CHRNA4, KCNH2, C1QL4, SYT4, SBK1, PAFAH1B3, KDM6B, EFNA2, DPYSL4, VAT1, ATXN7L3B, RP11-432M8.17, AKR1C1, SCN3A, DNMT3A, BTN3A2, ZMIZ1, TLCD3B, BASP1, ZSWIM5, PAQR5, TRIM36, H2BC8, FAM241B, TRAF4,
FOXB2, ZC2HC1A, GRM2, ATAT1, CEP170, H2BC7, PPP1R18, ACTG1, RP3-382I10.3, ST8SIA2, DCDC2C, PLEKHA3, TRIM67, XPR1, BEX2, ACOT7, DUSP4, BHLHE23, AL355480.1, TFAP2B, AC073072.1, JUP, CBLB, GREM2, NXPH4,
NKAIN4, AP000925.2, GSE1, IGSF3, PIK3R3, FGF18, MTMR6, CDKN2D, RP11-317B17.4, AQP10, FOXP2, KRT8P38, RTN2, RP11-1060J15.5, CCDC50, SEMA6C, HTR3A, CELF3, RPL39P38, C14orf132, CHD4, PLPPR3, SCN9A, KDM1A, MTND6P15,
EBF2, PBX3, CD200, CCNI, RPRM, CNST, TREML3P, EPS8L1, MEX3B, PRKCI, KRT18P35, EVX1, RP11-321E2.13, NRG1, IRF2BPL, MEIS1, POU3F1, CSNK1E, FSCN1, GPR153, MANEAL, PPP1R1A, MBD3L2, GDPD5, PKDCC,
ASIC1, CARMIL3, LIN7C, NNAT, RPL7AP65, GNG3, RBM46, MFNG, ROBO3, H3-3A, MINAR1, MEIS2, SLC35E2B, EDDM3CP, SHD, ATP6V1G1, PPP1R3A, CRABP1, ACVR2B, CACNA1H, AC079781.5, SAXO1, WASF2, MTND1P28, TCAF1
